Phenotype: Widely-spaced incisors
Species: Homo sapiens
Database: Human Phenotype Ontology gene annotations
Identifier: HP:0006304
Synonyms: Anterior diastema of teeth; Gap between front teeth; Widely spaced front teeth
Parent terms: is a Diastema; is a Abnormal spaced incisors
Child terms with annotated genes: Widely-spaced maxillary central incisors (10)

Genes with this phenotype in their diseases (4):
- HRAS (HRas proto-oncogene, GTPase): Woolly hair nevus (ORPHA:79414, occasional)
- TUBGCP2 (tubulin gamma complex component 2): pachygyria, microcephaly, developmental delay, and dysmorphic facies, with or without seizures (OMIM:618737, 1/5)
- STAG1 (STAG1 cohesin complex component): intellectual developmental disorder, autosomal dominant 47 (OMIM:617635, 4/17)
- HMGB3 (high mobility group box 3): X-linked colobomatous microphthalmia-microcephaly-intellectual disability-short stature syndrome (OMIM:300915, 1/1)

Further genes annotated to more specific terms (9):
GATAD2B, RNF2, DNMT3A, CHSY1, FREM1, ABCC9, ATRX, ANKRD11, ALX3
